HOXC8 (homeobox C8)
Homo sapiens, TFLink, small-scale evidence

Targets (1):
- TNFRSF11B (TNF receptor superfamily member 11b): inferred by curator [TRED, TRRUST]; PMID 17202159, 29087512, 11139569
